Set: UBTF
Species: Homo sapiens
Database: Enrichr library BioPlex 2017
Set type: proteins that physically interact with the named protein or belong to its complex
Resource: http://bioplex.hms.harvard.edu/

Genes (14):
- CAMKV (CaM kinase like vesicle associated)
- CPNE7 (copine 7)
- CTDSP2 (CTD small phosphatase 2)
- EDA (ectodysplasin A)
- H1-4 (H1.4 linker histone, cluster member)
- KNOP1 (lysine rich nucleolar protein 1)
- MDK (midkine)
- NKAPD1 (NKAP domain containing 1)
- PES1 (pescadillo ribosomal biogenesis factor 1)
- PIP4K2A (phosphatidylinositol-5-phosphate 4-kinase type 2 alpha)
- PTGER3 (prostaglandin E receptor 3)
- RAP1GDS1 (Rap1 GTPase-GDP dissociation stimulator 1)
- RSBN1 (round spermatid basic protein 1)
- VTI1B (vesicle transport through interaction with t-SNAREs 1B)
